Lymphoma large-cell immunoblastic
Homo sapiens, Enrichr library Rare Diseases AutoRIF Gene Lists

Set type: genes associated with a disease
Resource: https://amp.pharm.mssm.edu/geneshot/

Genes (240):
HRC, C3, IGHV4-34, CLTC, IL2, EFS, SYK, IRF4, TAP2, MDM2, CD5, RB1, BCL2, PRDM1, TCL1A, IL21, IFNG, IL33R, CXCR5, IGLV6-57, LDHD, CR1, MAPK1, CDKN1B, GSTP1,
CCND1, VIM, CD274, CD99, POLE, PDLIM7, BSG, CD68, OLAH, CD19, TUBB3, TNFRSF21, PREP, FH, TTL, CD27, KIT, IL6, MSH2, ICOS, REN, MPO, MALT1, CDA, TCF3,
NPM1, MKI67, NGFR, POMC, CD34, BCL10, PGP, PDCD1LG2, CD40, ALK, MGP, BCL6, C5, NOTCH1, IL17C, CSK, CCR7, IL4, PRL, IGF1R, EIF4EBP1, PML, CXCL12, NODAL, DSC1,
CASP3, TNFAIP2, FOXP1, IDE, LMO2, ITCH, MYC, MIF, COIL, CHIA, CCND2, BIRC5, CD79B, SYN1, LEF1, STAT3, BCL3, HDC, BAD, UCHL1, TNF, B2M, SIRT1, CEACAM5, CIT,
TIA1, CD79A, SAMSN1, PTEN, TFG, IDH1, PAX5, ADA, CD7, CD74, ADM, IL10, CD22, CTNS, SERPING1, CXCL13, FOXP3, TRAF1, CXCR3, XG, CCND3, PDCD1, PCNA, PIP, GTF2I,
IL5, PI3, BOLL, IFI27, POU2AF1, SRI, IL16, TGFBR3, TBX21, RHOA, CD163, CCL5, PTS, EPO, PGLS, BAX, TNFRSF8, PAM, CARD11, CBL, ABO, ICAM1, TNFRSF4, BID, PLAT,
TP53, CD52, CTNNB1, UBC, MAF, PNP, CD200, CLC, CSF3R, CD24, IL21R, IGHV3-23, CD38, CD80, CD58, RAN, LCK, FGF2, MFHAS1, E2F1, CBLIF, CIC, DNMT3A, ETV6, MAK,
MIP, CCR5, CD44, PDGFRA, RPL22, VEGFC, COL18A1, GAN, RAG2, PLCG1, TET2, ARC, FYN, CCL17, EP300, BCR, MYD88, TGFB1, MARCO, FAS, EGF, CD33, MTOR, TAP1, CR2,
CD70, HP, PTPN6, EIF4E, MAG, CRP, GFAP, MAL, SH2D1A, BCL11B, PDGFRB, CD4, GPT, OAT, HLA-A, SDC1, CCL11, RC3H1, ZBTB7B, TPM3, JAK2, MUM1, VEGFA, ITK, CCR4,
CD2, SRC, PGC, ATIC, ANG, CDKN2A, AGA, MLH1, PPL, STAT1, CD28, ATM, IDH2, POR, INHA
